Organism: Homo sapiens
Source: Enrichr library Virus-Host PPI P-HIPSTer 2020
Set type: human proteins that interact, or are predicted to interact, with a virus or viral protein
Resource: http://phipster.org/

Genes (41):
APP ARRB2 ATM B2M EGFR ELAVL1 EZR FN1 GRB2 HLA-A HLA-B HLA-C HLA-DMA HLA-DOA HLA-DOB HLA-DPA1 HLA-DQA2 HLA-DRA HLA-DRB1 HLA-DRB3 HLA-E HLA-G HLA-H NCR3LG1 RAET1G
RAET1L SFN SRC STAT1 STAT3 TAPBPL TUBB ULBP1 ULBP2 VCAM1 YWHAB YWHAE YWHAG YWHAH YWHAQ YWHAZ

Gene list: Monkeypox virus 6 kDa intracellular viral protein
